Disease: Ehlers-Danlos syndrome spondylodysplastic type 3
Species: Danio rerio
Database: Alliance of Genome Resources disease annotations
Description: An Ehlers-Danlos syndrome that has material basis in homozygous mutation in the zinc transporter gene SLC39A13 on chromosome 11p11 and that is characterized by short stature, hyperelastic skin and hypermobile joints, protuberant eyes with bluish sclerae, finely wrinkled palms, and characteristic radiologic features.
Identifier: DOID:0080739
Synonyms: EHLERS-DANLOS SYNDROME, SPONDYLOCHEIRODYSPLASTIC TYPE; SCD-EDS; SCDEDS; SLC39A13-RELATED CONDITION; spondylocheirodysplasia, Ehlers-Danlos syndrome-like
Parent terms: is a Ehlers-Danlos syndrome; is a osteochondrodysplasia
Evidence codes: IEA electronic annotation

Associated genes (1):
- slc39a13 (solute carrier family 39 member 13): implicated via orthology, IEA based on SLC39A13 (Hsa)
